NCI-H1563
Homo sapiens, Harmonizome dataset Sanger Dependency Map Cancer Cell Line Proteomics

cell line derived from Non-Small Cell Lung Carcinoma Tumour (Cell Model Passports, SIDM00751)

Link: https://cellmodelpassports.sanger.ac.uk/passports/SIDM00751
Set type: cell line
Association: gene-cell line associations by differential expression of genes across cell lines
Measurement: protein expression by mass spectrometry

Higher abundance (99):
GRIPAP1 MRPL45 ACO2 NAA40 LOC105374084 COXFA4 PAXIP1 IDH3B POLDIP2 EDN3 HSPG2 ABCC4 NDUFB6 TACO1 LARS2 SCO2 EHHADH ANTXR1 MRPS2 MCCC2 LOC102724978 KLC4 SURF1 PPP6R3 MRPS34
PC IGHVII-60-1 ACADSB CFDP1 FAM193B L1RE1 EPDR1 SLC25A3 AIFM1 ERAL1 NDUFB11 UQCRC1 ENGASE LOC105373349 FDFT1 NUCLEOLINP2 LOC105377427 LOC440792 NDUFB10 NDUFA13 NDUFB5 PARN LOC100129636 PPP1R10 MRPL34
PCCB CNOT3 STAM2 GIPC1 MMS19 RDH10 GPC6 ALB RDH13 ECHDC2 DECR1 SMC6 NUP42 STXBP5 COQ9 ITPRIP HIGD2A LAMB2 MFF COA3 NDUFB9 NDUFAF5 ZNF229 ERGIC1 ETFDH
IDH3A GALNT1 FASTKD5 HSD17B4 NDUFA6 OXA1L PCCA CHD6 SLC25A6 SLC25A12 PLCG1 RPRD2 CYC1 PLCB3 OR52N2 COX5A RAB11FIP1 HOXA10 UQCR10 AUH RRM2 EPHX1 UQCRC2 SFXN1

Lower abundance (100):
TPR LOC100507393 WTAP MORF4L1 FUS PPP1CA SMARCD2 UBE2N LOC101928572 RAN M6PR DENR CARHSP1 PACSIN3 SCAF4 CROCC NUDC PNISR MRGBP POLR2C GATM DBI RBM25 EFCAB5 EXOSC8
RANGAP1 LSM4 NPM3 RRP36 PRC1 SH3BGRL3 SRRT PPP2CA BCAS2 HSPA14 WDR5 SART1 MTA2 CWF19L1 MSH6 PRMT1 FILIP1L UPF3B CDC42 PFDN6 LOC101929355 CCT6B DPY30 B4GAT1 EMID1
CKAP5 RPLP2 SRRM1 RBM28 GLRX3 PPP1CB PRPF6 BANF1 ACTR5 TRIM26 PA2G4 CFL1 HMGB1 NANS ACAT2 SNRPA1 RIC8A PMF1 RUVBL1 TMEM68 EXOSC1 SART3 UBAP2L HDAC2 SNX5
TMPO EXOSC6 PCMT1 WDR82 ARHGAP1 C11orf98 EXOSC9 SNRPD2 UFM1 EZH2 ANAPC16 GTF2B SF3B2 FEN1 RELA DEK SNIP1 RPL38 BCLAF1 WBP11 CHD4 SMARCA4 RFC4 DRAP1 CNOT10
